GALE
Homo sapiens, miEAA, NPInter mature

microRNAs (11):
- hsa-miR-1227-3p
- hsa-miR-1228-3p
- hsa-miR-18a-3p
- hsa-miR-18b-3p
- hsa-miR-3199
- hsa-miR-4268
- hsa-miR-524-3p
- hsa-miR-525-3p
- hsa-miR-635
- hsa-miR-638
- hsa-miR-764
